Relations of Homo sapiens UBE2E1 in curated interaction databases, through Pathway Commons

UBE2E1 interacts with ARIH2 (IntAct/BioGRID) [PMID 19549727]; ARK2C (IntAct/BioGRID) [PMID 19690564]; ARRDC1 (IntAct) [PMID 19549727]; ASF1B (IntAct) [PMID 19549727]; ASXL2 (BioGRID) [PMID 30349006]; ATXN1 (BioGRID) [PMID 18439907, 25641559]; BARD1 (BioGRID) [PMID 21965653]; BIRC7 (BioGRID) [PMID 21113135]; BIRC8 (IntAct/BioGRID) [PMID 19549727]; BMI1 (HPRD) [PMID 16710298]; BRCA1 (BioGRID) [PMID 17873885, 19712108, 21965653]; BRCC3 (BioGRID) [PMID 35831314]; BRD4 (BioGRID) [PMID 32416067]; CADPS2 (IntAct/BioGRID) [PMID 19690564]; CAND1 (BioGRID) [PMID 35831314]; CBL (BioGRID) [PMID 31120930]; CEP170 (IntAct) [PMID 35709258]; CHFR (IntAct/BioGRID) [PMID 19549727]; CLUAP1 (BioGRID) [PMID 33961781]; CNOT4 (BioGRID/HPRD) [PMID 11823428, 15001359]; COP1 (BioGRID) [PMID 33961781]; CTR9 (IntAct/BioGRID) [PMID 16307923]; CUL3 (BioGRID) [PMID 19256485]; DDA1 (BioGRID) [PMID 17452440]; DET1 (IntAct/BioGRID) [PMID 17452440, 28514442, 33961781].
UBE2E1 interacts with DTL (BioGRID) [PMID 21628527]; DTX1 (IntAct/BioGRID) [PMID 19690564]; DTX3 (IntAct/BioGRID) [PMID 19549727]; DTX3L (IntAct/BioGRID) [PMID 19549727]; DZIP3 (IntAct/BioGRID) [PMID 19549727]; EPS15 (BioGRID) [PMID 17588522]; F12 (BioGRID) [PMID 18838541]; FBXO2 (BioGRID) [PMID 16682404]; FBXO7 (BioGRID) [PMID 27503909]; H1-0 (BioGRID) [PMID 28073915]; H2AZ1 (BioGRID) [PMID 28073915]; HDAC6 (BioGRID) [PMID 17588522]; HERC5 (IntAct/BioGRID) [PMID 19549727, 35671810]; HLA-B (BIND); HNRNPH1 (BioGRID) [PMID 26760575]; ID2 (IntAct/BioGRID) [PMID 28514442]; IPO11 (BioGRID) [PMID 11032817, 15545318]; ITCH (BioGRID) [PMID 15350225, 19737936, 30017913]; JADE1 (BioGRID) [PMID 18806787]; KAT6A (BioGRID) [PMID 30349006]; LEO1 (IntAct/BioGRID) [PMID 16307923]; LINC-PINT (IntAct) [PMID 30367041]; LRRK2 (IntAct) [PMID 31046837]; LRSAM1 (IntAct/BioGRID) [PMID 19549727]; MACROH2A1 (BioGRID) [PMID 28073915].
UBE2E1 interacts with MAP3K1 (IntAct/BioGRID) [PMID 19690564]; MARCHF2 (BioGRID) [PMID 32935379]; MARCHF3 (IntAct/BioGRID) [PMID 19549727]; MARCHF5 (BioGRID) [PMID 16936636]; MARCHF7 (BioGRID) [PMID 24905733]; MBD5 (IntAct/BioGRID) [PMID 26186194, 28514442]; MDM2 (BioGRID) [PMID 30017913]; MGRN1 (IntAct/BioGRID) [PMID 19549727]; MID1 (IntAct/BioGRID) [PMID 19549727, 21143188, 25207814]; MID2 (BioGRID) [PMID 21143188]; MKRN3 (IntAct/BioGRID) [PMID 19549727]; MKS1 (BioGRID) [PMID 35170427]; MUL1 (IntAct/BioGRID) [PMID 19690564, 28763789]; NDUFB9 (IntAct) [PMID 19549727]; NEDD4 (BioGRID/HPRD) [PMID 9990509, 17013377, 18287095, 23603909, 24831002, 28300060 and 1 more]; NEDD4L (BioGRID/HPRD) [PMID 8576257, 28972136, 33282879]; NEK4 (IntAct/BioGRID) [PMID 25798074]; NFE2L2 (BioGRID) [PMID 32911434]; NHLRC1 (IntAct/BioGRID) [PMID 15930137]; NR2C2 (BioGRID) [PMID 30463901]; NSUN6 (BioGRID) [PMID 35831314]; OTUB1 (IntAct/BioGRID) [PMID 19549727, 26752685, 28073915, 32049508, 33961781]; PAEP (IntAct/BioGRID/HPRD) [PMID 16169070]; PAF1 (IntAct/BioGRID) [PMID 16307923]; PBX2 (HPRD) [PMID 14667819].
UBE2E1 interacts with PCGF5 (BioGRID) [PMID 28073915]; PEDS1 (BioGRID) [PMID 35831314]; PEDS1-UBE2V1 (BioGRID) [PMID 35831314]; PLEKHA4 (BioGRID) [PMID 31091453]; POLL (BioGRID) [PMID 17588522]; POLM (BioGRID) [PMID 17588522]; POU5F1 (IntAct) [PMID 19274063]; PRKN (BioGRID) [PMID 21376232, 24647965]; RAD18 (HPRD) [PMID 17720710]; RBX1 (BioGRID) [PMID 31560077]; RELA (BioGRID) [PMID 14690596]; RFWD3 (IntAct/BioGRID) [PMID 19549727]; RING1 (IntAct/BioGRID) [PMID 19549727, 28073915, 29187402]; RLIM (IntAct/BioGRID) [PMID 19549727, 29235476]; RMND5B (IntAct/BioGRID) [PMID 19690564]; RNF10 (IntAct/BioGRID) [PMID 19549727]; RNF103 (BioGRID) [PMID 18615712]; RNF11 (IntAct/BioGRID) [PMID 19549727]; RNF111 (IntAct/BioGRID) [PMID 19549727, 19690564]; RNF114 (IntAct/BioGRID) [PMID 19549727, 28625874]; RNF115 (IntAct/BioGRID) [PMID 19690564]; RNF122 (BioGRID) [PMID 20553626]; RNF128 (BioGRID) [PMID 12705856]; RNF13 (IntAct/BioGRID) [PMID 19690564]; RNF130 (IntAct/BioGRID) [PMID 16549277, 19690564].
UBE2E1 interacts with RNF14 (IntAct/BioGRID/HPRD) [PMID 11322894, 19549727]; RNF150 (IntAct/BioGRID) [PMID 19690564]; RNF152 (IntAct/BioGRID) [PMID 19690564]; RNF166 (IntAct/BioGRID) [PMID 19549727]; RNF167 (IntAct/BioGRID) [PMID 16314844, 19690564, 23414517, 33650289, 35114100]; RNF168 (BioGRID) [PMID 22492721]; RNF169 (BioGRID) [PMID 22492721]; RNF181 (IntAct/BioGRID) [PMID 19690564, 26711259]; RNF185 (IntAct/BioGRID) [PMID 19549727]; RNF2 (IntAct/BioGRID/HPRD) [PMID 16710298, 19549727, 28073915, 35158210]; RNF20 (IntAct/BioGRID) [PMID 16307923, 35831314]; RNF220 (IntAct) [PMID 19549727]; RNF25 (IntAct/BioGRID) [PMID 19549727, 19690564, 28514442, 33961781]; RNF26 (IntAct/BioGRID) [PMID 19549727]; RNF31 (BioGRID) [PMID 30017913]; RNF34 (BioGRID) [PMID 35170427]; RNF4 (IntAct/BioGRID) [PMID 19549727, 25960396, 30282802]; RNF40 (BioGRID) [PMID 16307923, 35831314]; RNF43 (IntAct/BioGRID) [PMID 19690564]; RNF5 (BIND/IntAct/BioGRID/HPRD) [PMID 14667819, 19549727]; RNF8 (BioGRID/HPRD) [PMID 11322894]; ROBO3 (BioGRID) [PMID 33961781]; SIK1 (IntAct/BioGRID) [PMID 28514442]; SNX27 (BioGRID) [PMID 34315543]; STK40 (BioGRID) [PMID 33961781].
UBE2E1 interacts with STUB1 (BioGRID) [PMID 19713937, 21518764, 34057440, 35831314, 36027913]; TOPORS (BioGRID) [PMID 15247280]; TP53 (IntAct) [PMID 29187402]; TPT1 (BioGRID) [PMID 28846114]; TRAF2 (BioGRID) [PMID 35831314]; TRAF6 (IntAct/BioGRID) [PMID 19549727]; TRIB1 (IntAct/BioGRID) [PMID 28514442, 33961781]; TRIB2 (IntAct/BioGRID) [PMID 28514442, 33961781]; TRIM11 (BioGRID) [PMID 21143188]; TRIM17 (BioGRID) [PMID 21143188]; TRIM2 (IntAct/BioGRID) [PMID 19549727, 36481767]; TRIM21 (BioGRID) [PMID 31160341]; TRIM23 (BioGRID) [PMID 15684077, 16413270, 17118964, 28681414]; TRIM27 (BioGRID) [PMID 21143188]; TRIM28 (BioGRID) [PMID 20864041]; TRIM29 (BioGRID) [PMID 27695001]; TRIM3 (BioGRID) [PMID 24393003]; TRIM32 (BioGRID) [PMID 16816390, 19349376, 21143188, 31028095]; TRIM33 (BioGRID) [PMID 25172487]; TRIM37 (BioGRID) [PMID 21143188]; TRIM38 (BioGRID) [PMID 21143188]; TRIM39 (IntAct/BioGRID) [PMID 19549727, 22493164]; TRIM45 (BioGRID) [PMID 21143188]; TRIM50 (BioGRID) [PMID 21143188]; TRIM69 (BioGRID) [PMID 23131556].
UBE2E1 interacts with TRIM7 (BioGRID) [PMID 21143188]; TYMS (BioGRID) [PMID 35831314]; UBA1 (IntAct/BioGRID) [PMID 8576257, 15930137, 16428300, 17597759, 22069333, 25260751 and 6 more]; UBA7 (BioGRID) [PMID 16428300]; UBASH3B (BioGRID) [PMID 17588522]; UBC (BioGRID) [PMID 34642328]; UBE2B (HPRD) [PMID 17720710]; UBE2C (HPRD) [PMID 17720710]; UBE2G1 (HPRD) [PMID 8393731]; UBE2I (BioGRID) [PMID 26344197]; UBE2N (IntAct/BioGRID) [PMID 25260751, 35831314]; UBE2V1 (IntAct/BioGRID) [PMID 25260751, 35831314]; UBE3A (BioGRID/HPRD) [PMID 8576257, 9153201]; UBE3C (HPRD) [PMID 17720710]; UBOX5 (IntAct/BioGRID/HPRD) [PMID 11274149, 19549727]; UBR5 (IntAct) [PMID 19549727]; UBR7 (BioGRID) [PMID 30923315, 34739193]; UFL1 (IntAct) [PMID 19690564]; UFM1 (BioGRID) [PMID 19690564]; USP7 (BioGRID) [PMID 23603909, 28073915]; USP8 (BioGRID) [PMID 26344197]; UVSSA (BioGRID) [PMID 29323787]; WWP2 (IntAct/BioGRID) [PMID 19274063]; XIAP (IntAct/BioGRID) [PMID 19549727, 21113135]; YWHAB (BioGRID) [PMID 31202814].
UBE2E1 interacts with ZNF827 (BioGRID) [PMID 22939629]; ZNG1C (IntAct/BioGRID) [PMID 16169070]; ZNG1E (BioGRID/HPRD) [PMID 16169070]; ZNRF1 (IntAct/BioGRID) [PMID 19549727, 19690564]; ZNRF2 (BioGRID) [PMID 18615712, 32265276]; ZNRF4 (IntAct/BioGRID) [PMID 19690564].
UBE2E1 is in a complex with RNF20 (CORUM) [PMID 16307923]; RNF40 (CORUM) [PMID 16307923].